# saccharopine dehydrogenase activity

Organism: Aspergillus nidulans FGSC A4
Source: Gene Ontology annotations
Aspect: molecular function
Evidence codes: IBA biological aspect of ancestor

Catalysis of the cleavage of N6-(L-1,3-dicarboxypropyl)-L-lysine to release an amino acid (lysine or glutamate), with the concomitant reduction of an electron acceptor.

Genes annotated directly (2):
- lys9 (saccharopine dehydrogenase (NADP+, L-glutamate-forming)): enables, IBA
- lysA: enables, IBA

Identifier: GO:0004753
Parent terms: is a oxidoreductase activity, acting on the CH-NH group of donors, NAD or NADP as acceptor
Child terms with annotated genes: saccharopine dehydrogenase (NAD+, L-lysine-forming) activity (1); saccharopine dehydrogenase (NADP+, L-glutamate-forming) activity (1)
